Organism: Drosophila melanogaster
Source: FlyEnrichr library GO Biological Process 2018
Set type: genes annotated to a Gene Ontology biological process

Genes (9):
- ATPsynD (ATP synthase, subunit D)
- Pde6 (Phosphodiesterase 6)
- Pde8 (Phosphodiesterase 8)
- Fign (Fidgetin)
- ATPsynGL (ATP synthase, subunit G-like)
- Adss (Adenylosuccinate synthetase)
- ATPsynCF6L (ATP synthase, coupling factor 6-like)
- Pde1c (Phosphodiesterase 1c)
- Pde11 (Phosphodiesterase 11)

Set: purine ribonucleotide metabolic process (GO:0009150)
